Set: ODF2-AS1
Species: Homo sapiens
Database: Enrichr library lncHUB lncRNA Co-Expression
Set type: genes whose expression correlates most with the named gene across public RNA-seq samples
Resource: https://amp.pharm.mssm.edu/lnchub/

Genes (100):
ANAPC1, ARHGAP11A, B3GALT9, BRCA1, BRPF1, BUB1, BUB1B, C9orf43, CAD, CASP2, CCNF, CENPE, CENPF, CENPI, CEP85, CIZ1, CKAP2L, CKAP5, CLSPN, CSNK1G1, DCAF1, DHX15, DHX9, DNMT1, DTL,
EHMT1, FANCD2, FANCD2OS, FANCM, GCN1, GLE1, GMEB1, GNL3L, GTF3C4, GTSE1, HASPIN, HCFC1, HNRNPK, IARS1, INCENP, KIF11, KIF14, KIF15, KIF18A, KIF20B, KIF23, KIF24, KIF4A, KIF4B, MCM10,
MKI67, NAA35, NCAPG2, NCAPH, NCBP1, NDOR1, NOL8, NOLC1, NUP188, NUP205, NUP214, NUP98, ODF2, PDCD11, PLK4, POLR1A, PRC1, PRDM10, PRKDC, PRPF4, PRR14L, RACGAP1, RBM14, RMI1, SAP130,
SASS6, SCAF4, SEC16A, SET, SETSIP, SGO2, SMARCC1, SMC1A, SMC2, SNRNP200, SRCAP, STIL, TDP1, TEX10, TRIM32, TTF2, TTLL5, UBAP2L, UBN1, URB2, XRCC2, ZBED4, ZNF142, ZRANB3, ZSCAN22
